Organism: Sus scrofa
Source: Gene Ontology annotations
Aspect: biological process
Evidence codes: IEA electronic annotation

Genes annotated directly (1):
- SLC5A8 (solute carrier family 5 member 8): involved in, IEA

GO term: acetate transport
The directed movement of acetate into, out of or within a cell, or between cells, by means of some agent such as a transporter or pore.
Identifier: GO:0006846
Parent terms: is a monocarboxylic acid transport
